Organism: Homo sapiens
Source: Probes & Drugs

Targets (25):
- LCK (LCK proto-oncogene, Src family tyrosine kinase): inhibitor
- PRKCA (protein kinase C alpha): inhibitor
- MAP2K2 (mitogen-activated protein kinase kinase 2): biochemical pActivity 7.57
- CSNK2A1 (casein kinase 2 alpha 1): biochemical pActivity 7.77
- MAP2K1 (mitogen-activated protein kinase kinase 1): allosteric modulator, inhibitor; biochemical pActivity 6.92; cellular pActivity 7.9; drug target
- CSNK2B (casein kinase 2 beta): cellular pActivity 7.0
- MAPK12 (mitogen-activated protein kinase 12): inhibitor
- AURKC (aurora kinase C): biochemical pActivity 5.75
- CHEK1 (checkpoint kinase 1): inhibitor
- MAPK8 (mitogen-activated protein kinase 8): inhibitor
- CAMK2A (calcium/calmodulin dependent protein kinase II alpha): biochemical pActivity 5.47
- MAPK11 (mitogen-activated protein kinase 11): inhibitor
- CSNK2A3 (casein kinase 2 alpha 3): cellular pActivity 7.0
- SGK1 (serum/glucocorticoid regulated kinase 1): inhibitor
- RPS6KB1 (ribosomal protein S6 kinase B1): inhibitor
- GSK3B (glycogen synthase kinase 3 beta): inhibitor
- CSNK2A2 (casein kinase 2 alpha 2): cellular pActivity 7.0
- MAPK14 (mitogen-activated protein kinase 14): inhibitor
- MAP3K1 (mitogen-activated protein kinase kinase kinase 1): inhibitor
- RAF1 (Raf-1 proto-oncogene, serine/threonine kinase): biochemical pActivity 7.92; cellular pActivity 8.61
- MAPK1 (mitogen-activated protein kinase 1): inhibitor
- ROCK1 (Rho associated coiled-coil containing protein kinase 1): inhibitor
- AKT1 (AKT serine/threonine kinase 1): inhibitor
- MAP3K2 (mitogen-activated protein kinase kinase kinase 2): inhibitor
- PDGFRB (platelet derived growth factor receptor beta): biochemical pActivity 5.51

Compound: CI-1040
